Compound: PD138906
Species: Homo sapiens
Database: Probes & Drugs

Targets (4):
- CAVIN4 (caveolae associated protein 4): covalent
- MURB: covalent
- MURD: covalent
- MURE: covalent
